Relations of Homo sapiens ACE2 in MSigDB transcription factor motif sets, through Pathway Commons

ACE2 has its expression controlled by CEBPB; ESRRA; VSX1.